Organism: Homo sapiens
Source: Probes & Drugs

Targets (18):
- EGFR (epidermal growth factor receptor): cellular pActivity 8.55
- KDR (kinase insert domain receptor): cellular pActivity 8.08
- PDGFRB (platelet derived growth factor receptor beta): cellular pActivity 8.25
- TUBA1A (tubulin alpha 1a): disrupting agent; drug target
- TUBA1B (tubulin alpha 1b): disrupting agent; drug target
- TUBA1C (tubulin alpha 1c): disrupting agent; drug target
- TUBA3C (tubulin alpha 3c): disrupting agent; drug target
- TUBA3E (tubulin alpha 3e): disrupting agent; drug target
- TUBA4A (tubulin alpha 4a): disrupting agent; drug target
- TUBB (tubulin beta class I): disrupting agent; drug target
- TUBB1 (tubulin beta 1 class VI): disrupting agent; drug target
- TUBB2A (tubulin beta 2A class IIa): disrupting agent; drug target
- TUBB2B (tubulin beta 2B class IIb): disrupting agent; drug target
- TUBB3 (tubulin beta 3 class III): disrupting agent; drug target
- TUBB4A (tubulin beta 4A class IVa): disrupting agent; drug target
- TUBB4B (tubulin beta 4B class IVb): disrupting agent; drug target
- TUBB6 (tubulin beta 6 class V): disrupting agent; drug target
- TUBB8 (tubulin beta 8 class VIII): disrupting agent; drug target

Compound: VERUBULIN
